Organism: Danio rerio
Source: Gene Ontology annotations
Aspect: cellular component
Evidence codes: IBA biological aspect of ancestor; IEA electronic annotation; ISS sequence or structural similarity

Genes annotated directly (3):
- cat (catalase): located in, ISS; IEA
- ddo (D-aspartate oxidase): is active in, IBA | located in, IEA
- ide (insulin degrading enzyme): is active in, IBA

Genes annotated directly: located in, IEA (5):
lonp2, nudt7, pex5, tysnd1, ugl

GO term: peroxisomal matrix
The volume contained within the membranes of a peroxisome; in many cells the matrix contains a crystalloid core largely composed of urate oxidase.
Identifier: GO:0005782
Synonyms: peroxisomal lumen
Parent terms: is a microbody lumen; part of peroxisome
